protein localization to kinetochore
Saccharomyces cerevisiae S288C, Gene Ontology annotations

Any process in which a protein is transported to, or maintained at, the kinetochore.

Identifier: GO:0034501
Synonyms: protein localisation to kinetochore
Parent terms: is a protein localization to chromosome, centromeric region; is a protein localization to condensed chromosome
Aspect: biological process
Evidence codes: IGI genetic interaction; IMP mutant phenotype; IPI physical interaction

Genes annotated directly (12):
- AME1 (Ame1p): involved in, IMP PMID:19597337
- BUB1 (protein kinase BUB1): involved in, IMP (has input SGO1) PMID:16357219; IMP (has input MAD1) PMID:24402315
- CRM1 (exportin CRM1): involved in, IGI with NUP60 PMID:19139260
- FIN1 (Fin1p): involved in, IMP (has input GLC7) PMID:19948764
- GLC7 (type 1 serine/threonine-protein phosphatase catalytic subunit GLC7): involved in, IMP PMID:19948764
- MPS1 (serine/threonine/tyrosine protein kinase MPS1): involved in, IGI with SPC105 (has input BUB1) PMID:24402315
- MTW1 (MIND complex subunit MTW1): involved in, IMP (has input KIP1) PMID:19893618; IMP (has input BIK1) PMID:19893618; IMP (has input CIN8) PMID:19893618; IMP (has input SPC34) PMID:19893618; 5 more
- NDC80 (kinetochore-associated Ndc80 complex subunit NDC80): involved in, IMP PMID:19893618; IMP (has input STU1) PMID:19952112
- NUP53 (FG-nucleoporin NUP53): involved in, IMP (has input MAD1; has input MAD2) PMID:12473689
- PLC1 (phosphatidylinositol phospholipase C): involved in, IMP PMID:19205744
- SPC105 (kinetochore-microtubule binding complex subunit SPC105): involved in, IMP PMID:19893618; IMP (has input MAD1) PMID:24402315; IPI with MAD1 (has input MAD1) PMID:24402315
- STU1 (Stu1p): acts upstream of or within, IMP PMID:42461244
